Organism: Mus musculus
Source: Mouse Genome Informatics, Mammalian Phenotype annotations of single-gene genotypes

Genes whose perturbation gives this phenotype (10):
- E2f4 (E2F transcription factor 4): E2f4<tm1Lees>/E2f4<tm1Lees> PMID:10983976
- Xpo7 (exportin 7): Xpo7<tm1d(KOMP)Wtsi>/Xpo7<tm1d(KOMP)Wtsi> PMID:35973480; Xpo7<em1.1Gmkf>/Xpo7<em1.1Gmkf> PMID:35973480
- Kit (Kit proto-oncogene receptor tyrosine kinase): Kit<tm3.1Bsm>/Kit<tm3.1Bsm> PMID:19100679
- Gata2 (GATA binding protein 2): Gata2<tm3.1Sho>/Gata2<tm3.1Sho> PMID:20838598
- Abcb6 (ATP-binding cassette, sub-family B member 6): Abcb6<tm1Jsch>/Abcb6<tm1Jsch> PMID:22294697
- Cbfa2t3 (CBFA2/RUNX1 translocation partner 3): Cbfa2t3<tm1.1Swh>/Cbfa2t3<tm1.1Swh> PMID:18710942
- Bpgm (2,3-bisphosphoglycerate mutase): Bpgm<m1Pgrs>/Bpgm<m1Pgrs> PMID:32966787
- Dyrk3 (dual-specificity tyrosine phosphorylation regulated kinase 3): Dyrk3<tm1Dowo>/Dyrk3<tm1Dowo> PMID:18854306
- Mfsd2b (MFSD2 lysolipid transporter B, sphingolipid): Mfsd2b<tm1a(KOMP)Wtsi>/Mfsd2b<tm1a(KOMP)Wtsi> PMID:29045386
- Slc48a1 (solute carrier family 48 (heme transporter), member 1): Slc48a1<em1Ih>/Slc48a1<em1Ih> PMID:31571584

Phenotype: abnormal stress erythropoiesis
any anomaly in the process by which erythroid output is increased in response to anemic stress
Identifier: MP:0031276
Synonyms: abnormal stress-induced erythropoiesis
Parent terms: is a abnormal erythropoiesis
